Disease: rectal benign neoplasm
Species: Caenorhabditis elegans
Database: Alliance of Genome Resources disease annotations
Description: An intestinal benign neoplasm located in the rectum.
Identifier: DOID:1984
Synonyms: neoplasm of rectum; rectal neoplasm; rectal neoplasms; rectal tumor; rectal tumors; rectum neoplasm
Parent terms: is a intestinal benign neoplasm; is a Colorectal Neoplasms
Evidence codes: IEA electronic annotation

Associated genes (4):
- jnk-1 (Stress-activated protein kinase jnk-1): implicated via orthology, IEA based on MAPK8 (Hsa)
- tcab-1 (WD_REPEATS_REGION domain-containing protein): marker via orthology, IEA based on WRAP53 (Hsa)
- age-1 (Phosphatidylinositol 3-kinase age-1): marker via orthology, IEA based on PIK3CB (Hsa) | implicated via orthology, IEA based on PIK3CA (Hsa)
- mthf-1 (putative methylenetetrahydrofolate reductase (NADPH)): implicated via orthology, IEA based on MTHFR (Hsa)
